Lupus Vulgaris
Homo sapiens, Harmonizome dataset DisGeNET Gene-Disease Associations

Link: https://www.disgenet.org/browser/0/1/0/C0024131
Set type: disease
Association: gene-disease associations curated from genetic association studies
Measurement: genetic association by data aggregation from genome-wide association and other genetic association studies

Genes (489):
TLR8, AR, SPATA2, TREM1, POLDIP2, PCNA, CD274, CYBB, CCR5, TRAF6, TLR7, H4C14, AIMP2, VIM, CD180, SNRPB, MECP2, ATG12, H4C4, BTLA, ATN1, TNFRSF9, VEGFA, ELOF1, CIITA,
CORO1A, NR1I3, BECN1, NR0B2, RNF19A, KLRC4-KLRK1, IL1A, OCA2, TRIM13, MASP1, MMP2, FCGR2A, CD8B, F12, FASLG, RFX1, CDH13, UBASH3B, SNRNP70, RAB4A, GATA3, DNER, SCYL1, FCN2, CHRM3,
PNP, FCER1G, P2RX7, CGAS, DCTN6, MAPK1, H4C12, PDE7A, TGFB3, LAG3, ITGAL, IL6, GPER1, VTCN1, CXCL12, BACH2, CAMK4, CAMP, SPG7, SLC12A9, NHS, NFKB1, CD80, ACTB, C4B,
BTK, SH2B2, HSP90B1, S100B, KLK4, PGK1, CREBBP, IFNL3, IL17D, DGAT1, H3C13, MYD88, IL2, TIGIT, PTGS1, APOH, COX8A, IL34, PRKCA, MPL, CSF3R, PARP1, CRK, SLC4A1, CTBP2,
TICAM2, HLA-C, F11R, EGR2, NF1, RNPC3, MAVS, APOM, H4C16, BRD4, CBL, PRDM1, HSPG2, ANXA6, CASR, EPHX2, PTPN11, RBM45, PTPN6, IL27, RELB, NEDD9, MTOR, CXCR4, RPL17,
IL18, IRAK4, TLR2, PTPRC, CTLA4, ANXA2, H4C5, CXCL13, SIGLEC14, SERPINA1, TLR9, BDH2, KIR3DL1, PRL, MAP2K1, C3, IFI16, NT5E, PDCD4, AKR1C4, MAEA, FLII, BCL2, PTPN22, IFI6,
CD2, IFNB1, IRF5, ETS1, EPO, TREX1, IFNAR1, AFF1, H1-0, IFNK, IL15, H3C15, VWF, H4C8, AIM2, TLR5, NT5C3A, ISG20, SYT1, PDCD1, PTGS2, PSMD9, TRIM27, AGER, RUNX1T1,
RPS19, EIF2AK3, VDR, SLAMF1, ATF6, SH2D1A, C1QC, ESR1, TRIM38, GRN, KLK3, H4C3, CASP1, SLAMF6, PSME3, PBX1, ERBB2, ITGAM, HDAC9, SNCA, CRP, ADAM10, CR2, FCGR2C, CD1D,
CD36, CREM, SYNPO, CD46, STAT4, TNFRSF1B, IFIH1, VGLL3, MYDGF, F3, NOTCH1, PRKCD, ABCD1, CCL14, PTPA, NOS3, SH3BP2, C1QL1, VSIR, NLRP3, SRSF1, TMED7, TP53BP1, CD40LG, SSB,
RIPK4, ANP32B, LARP6, KRT20, TNFSF15, MBL2, CD40, MFGE8, BTG3, TNFAIP3, NUCLEOLIN, H4C11, DNMT3B, CTNNB1, IL2RA, IL21, IFNG, MMP11, H4C2, LBH, C2, CENPV, HSPA5, IFNA13, ABCA1,
PRKCB, MSH5, TSPO, HDAC6, HLA-DQA1, FAM167A, ERN1, DUSP4, MRTFA, EGFR, TNFSF4, IFI27, CD72, CD48, HAMP, MBD2, LILRB4, CD69, XRCC6, SRI, MPO, CXCL10, SELP, IL17F, RSPO1,
CRH, CXCR5, ELF1, PF4, CFH, LGALS3, ARID3A, ITGAE, HIVEP3, EFNA2, ENTPD1, CD28, PROCR, IL33, SDC2, HLA-DRB1, STING1, TRIM21, FCGR3A, BGN, CAST, F5, MS4A1, FLI1, H4C6,
RPS6, PADI2, SPHK2, CD247, RPL17-C18orf32, XPR1, GEM, CD70, CXADR, BANK1, DNMT1, IL17A, MACROH2A1, EMB, CAT, LBR, TLR4, IL25, IRF6, PPARG, TNIP1, GFI1, TNFRSF17, STAT1, IL21R,
DLAT, SYK, EPHB2, UMOD, PADI4, CXCR3, EZR, C1QA, KIF5A, ITGB2, REN, BLK, TNFSF13B, SPP1, IL4, TNF, IFNAR2, CCL3L1, H3C14, TNFRSF13B, KIR2DS1, GORASP1, LY6E, PHGDH, ACR,
IRF7, SNRPA, DUOX1, GPI, CDK1, TSC22D3, CASP6, CASP8, OASL, PPARD, H4C15, MBTPS1, VIP, APOL1, IL10, ATG5, LCN2, DNMT3A, DUOX2, TG, LOC102723971, CX3CR1, SUV39H1, TYK2, CD19,
EIF4EBP1, CHST12, TRPC6, EZH2, ACE, CBLIF, HNRNPDL, CD244, FCGR2B, GRIN2A, RELA, TRPM2, HNRNPC, MCL1, F2, TPO, IL1RN, BCR, KIR2DL4, SGMS1, ZNRD2, PRRT2, IFNA1, TNFSF13, AHSA1,
IER3, CD276, BST2, SERPINC1, IRAK1, CCL2, LDLR, APOE, MMP9, PC, TNFSF9, CX3CL1, IL22, TIMP3, VCAM1, SRCIN1, NBEAL2, MTHFR, ORMDL3, KLRK1, DOCK11, ADAM17, CFHR1, HMGN2, LGALS9,
ERVW-1, ICOS, RO60, IL23A, F10, LCT, KDM6B, PON1, TNFSF12-TNFSF13, PRKAR1A, HMGB1, ZEB1, IL23R, CTHRC1, HIF1A, SERPINB3, CASP9, NCF2, MT-CO1, CD44, FOXP3, CALR, IL16, STAT3, TRAF2,
SIGLEC1, ADD2, CD52, FAS, SIRT1, GRAP2, LEP, MRC1, HSPA4, H4C1, TNFSF12, DECR1, TMED7-TICAM2, KIR3DL2, ZNF423, PTX3, ATF3, HGF, PLA2R1, PHRF1, CSF1, DNASE1, AKT1, IL1B, ARR3,
TBX21, H4C9, CD38, DKK1, H4C13, LILRA3, CDKN1A, FCGR3B, MNAT1, WNK1, TGFB1, MAPK14, ACP5, ITGAX
